Organism: Homo sapiens
Source: Harmonizome dataset GO Biological Process Annotations 2015
Set type: biological process

Genes (59):
- ADIPOR1 (adiponectin receptor 1)
- ARL2BP (ARF like GTPase 2 binding protein)
- CCL5 (C-C motif chemokine ligand 5)
- CD40 (CD40 molecule)
- CLCF1 (cardiotrophin like cytokine factor 1)
- CNTF (ciliary neurotrophic factor)
- CRLF1 (cytokine receptor like factor 1)
- CRLF3 (cytokine receptor like factor 3)
- CSF1R (colony stimulating factor 1 receptor)
- CSF2 (colony stimulating factor 2)
- CTF1 (cardiotrophin 1)
- CYP1B1 (cytochrome P450 family 1 subfamily B member 1)
- EPO (erythropoietin)
- ERBB4 (erb-b2 receptor tyrosine kinase 4)
- F2R (coagulation factor II thrombin receptor)
- FGFR3 (fibroblast growth factor receptor 3)
- FLT3 (fms related receptor tyrosine kinase 3)
- GH1 (growth hormone 1)
- GHR (growth hormone receptor)
- HES1 (hes family bHLH transcription factor 1)
- HES5 (hes family bHLH transcription factor 5)
- HPX (hemopexin)
- IFNA2 (interferon alpha 2)
- IFNG (interferon gamma)
- IFNL1 (interferon lambda 1)
- IGF1 (insulin like growth factor 1)
- IL10 (interleukin 10)
- IL12A (interleukin 12A)
- IL12B (interleukin 12B)
- IL13 (interleukin 13)
- IL15 (interleukin 15)
- IL18 (interleukin 18)
- IL19 (interleukin 19)
- IL2 (interleukin 2)
- IL20 (interleukin 20)
- IL21 (interleukin 21)
- IL23A (interleukin 23 subunit alpha)
- IL23R (interleukin 23 receptor)
- IL24 (interleukin 24)
- IL26 (interleukin 26)
- IL3 (interleukin 3)
- IL31RA (interleukin 31 receptor A)
- IL4 (interleukin 4)
- IL5 (interleukin 5)
- IL6 (interleukin 6)
- IL6R (interleukin 6 receptor)
- IL6ST (interleukin 6 cytokine family signal transducer)
- ISL1 (ISL LIM homeobox 1)
- JAK2 (Janus kinase 2)
- KIT (KIT proto-oncogene, receptor tyrosine kinase)
- LCK (LCK proto-oncogene, Src family tyrosine kinase)
- LEP (leptin)
- LIF (LIF interleukin 6 family cytokine)
- LYN (LYN proto-oncogene, Src family tyrosine kinase)
- NOTCH1 (notch receptor 1)
- OSM (oncostatin M)
- PRL (prolactin)
- STRA6 (signaling receptor and transporter of retinol STRA6)
- TNFRSF1A (TNF receptor superfamily member 1A)

Gene set: positive regulation of jak-stat cascade
Any process that activates or increases the frequency, rate or extent of the JAK-STAT signaling pathway activity. (Gene Ontology, GO_0046427)
Link: http://amigo.geneontology.org/amigo/term/GO:0046427
